Organism: Homo sapiens
Source: Probes & Drugs

Targets (4):
- GDI1 (GDP dissociation inhibitor 1): inhibitor; covalent
- POL1: inhibitor; covalent
- ORF1: inhibitor; covalent
- REP: inhibitor; covalent; biochemical pActivity 7.52; cellular pActivity 9.66

Compound: PD168798
